Organism: Homo sapiens
Source: ChEA3 tissue library, osteoblast
Content: genes co-expressed with the factor in samples of this tissue

Co-expressed genes (300):
PAF1, CLPP, NABP2, SART1, PPM1G, CCDC124, BANF1, RBM38, PRELID1, SNRPD3, POLR2E, C19orf47, POP7, NPM1, RANBP1, ALYREF, FEN1, IK, HNRNPM, TIMM50, KXD1, HMGB1, PSMC5, ORC6, ANAPC15,
TXN2, RPL23A, SPC24, C19orf48P, PRPF31, MRPL4, BUD23, CENPI, UBE2S, NUDT15, SSNA1, MRPL43, RPL28, RPL27, ABCF1, UBA52, FBL, ATP5MC2, MAD2L2, COPE, SNW1, LYAR, GTF2F1, CLSPN, PHF19,
C1QBP, RPL14, MIF, RPL8, GFER, CDK2AP2, UBE2M, DNAJC7, DPM2, GSTP1, CFAP20, TIPE1, NUDC, UBALD2, PSMD4, NDC80, ISY1, FAAP24, POLR3G, HAUS8, SNRPC, SGO1, NHP2, SUMO2, NT5C,
LAMTOR1, DNAJC9, EEF1D, REXO4, CENPV, PAFAH1B3, ESCO2, NSUN5, SPC25, TCOF1, BABAM1, TEDC2, TSR1, CCHCR1, NDUFB10, AURKA, PFDN2, KIF18A, CHAF1B, BTF3, RPLP2, BCL2L12, DTYMK, ELOF1, ATP5F1D,
RFC4, CISD3, TMEM11, PSMB2, TYMS, NME2, EDF1, VRK1, CHAF1A, BIRC5, ERH, RPL27A, CENPH, DYNLRB1, PRR11, H2AZ1, CTNNBL1, IDH3G, KNSTRN, NASP, TEDC1, MRPL10, HNRNPA1, CENPK, CDCA5,
MRPS34, OLA1, PRR13, MRPS24, PSMD8, PHB1, RFC2, MLST8, RPL18, TRMT112, ELP6, POLR2D, XRCC1, DTNBP1, MRGBP, RPLP1, RPL35, SNU13, MGME1, DHFR, PRR19, NDUFS7, DOHH, CCNB2, LDHB,
PDE6G, HELLS, PSMA7, MRPS12, MAD2L1, EEF1B2, DNAJC8, GMNN, RPL24, ANKRD54, CCDC137, PSME3IP1, FAU, RHNO1, EIF3H, NUTF2, CDC20, SLC25A10, CDC123, NTMT1, HNRNPA3, RPL36, DYNC2I2, KIF15, TROAP,
COX5A, LENG1, UBE2T, ZWINT, RAD51AP1, AURKAIP1, PCNA, PSMB4, CHEK1, LSM4, RPL19, RPS25, CCDC12, SRSF7, MRPS26, PSMB7, MRPL2, UBXN1, HNRNPC, ZNF511, MZT2B, PSMD9, HMGB3, SUPT4H1, NAA10,
NEK2, RCC1, ZNF576, NDUFS8, BRMS1, PRDX2, SDHB, SKA3, PIMREG, RPL38, LAS1L, TOMM40, ADISSP, MRPS11, HRAS, SKA2, RPSA, HMGB1P5, SUMO3, PPIH, DSN1, NDUFB9, MRPL12, EIF3G, COMMD4,
SPATA33, SUV39H2, NUBP2, HMGB2, PBK, ATP5MG, H2AX, POLR2J4, E2F2, RPL11, HAUS6, TTK, RPLP0, SAC3D1, CHMP4B, GINS4, RPL18A, GET3, PSMB6, MACROD1, IDH3B, ABHD11, TRAPPC1, EIF3K, ACOT7,
GINS3, SLX9, RPS9, POLR2F, PHF5A, MANF, C19orf53, SLC50A1, RPS11, STMN1, CENPM, GNG5, ASF1B, ARPC3, MRPL28, RFXANK, CGAS, GADD45GIP1, COX8A, TSR3, SKA1, HPRT1, ARL2, EMC4, SNRPD2,
UFD1, HAT1, XTBD1, RABL6, TBCA, SNF8, RAD51, RRP1, APOBEC3B, RTF2, PARK7, RPS21, TMEM54, RGS10, MRPL21, ELP5, CD320, RPL12, KIF5C, TERF2, CKS1B, DCTN3, TIMM10, OTUB1, GAR1

Transcription factor: YBX1 (Y-box binding protein 1)
